osteopathia striata with cranial sclerosis
Xenopus tropicalis, Alliance of Genome Resources disease annotations

An osteosclerosis characterized by longitudinal striations of the metaphyses of the long bones, sclerosis of the craniofacial bones, macrocephaly, cleft palate and hearing loss in females and fetal or neonatal lethality in males that has material basis in mutation in the AMER1 gene on chromosome Xq11.

Identifier: DOID:0060886
Synonyms: AMER1-RELATED CONDITION; AMER1-RELATED DISORDERS; hyperostosis generalisata with striations; OSCS; osteopathia striata cranial sclerosis; Robinow-Unger syndrome
Parent terms: is a osteosclerosis
Evidence codes: IEA electronic annotation

Associated genes (1):
- amer1 (APC membrane recruitment protein 1): implicated via orthology, IEA based on AMER1 (Hsa), Amer1 (Mmu)
